centrum
Danio rerio, Alliance of Genome Resources curated wild-type expression

Centra are represented by mineralized, calcified, or ossified portions that surround the notochord. The autocentrum, present in Danio and all other living teleosts, is formed by direct ossification outside the elastica externa of the notochord (Arratia, 1999).

Identifier: ZFA:0000126
Synonyms: autocentrum
Parent terms: is a endochondral bone; part of vertebra
Aspect: zebrafish anatomy

Genes expressed here (5):
- bmp4 (bone morphogenetic protein 4): (Larval:Days 7-13, RNA in situ) PMID:17948314
- bnc2 (basonuclin zinc finger protein 2): (Larval:Days 21-29, RNA in situ) PMID:19956727
- col1a1a (collagen, type I, alpha 1a): (Adult, RNA in situ) PMID:30707688
- mir214a (microRNA 214a): (Adult, RNA in situ) PMID:29487295
- sost (sclerostin): (Adult, RNA in situ) PMID:30707688
